disease of anatomical entity
Xenopus tropicalis, Alliance of Genome Resources disease annotations

A disease that manifests in a defined anatomical structure.

Identifier: DOID:7
Parent terms: is a disease
Child terms with annotated genes: thoracic disease (2475); cardiovascular system disease (2521); reproductive system disease (1192); integumentary system disease (1377); musculoskeletal system disease (2742); endocrine system disease (2514); immune system disease (1751); hematopoietic system disease (1019); gastrointestinal system disease (2384); nervous system disease (6093); Skin and Connective Tissue Diseases (2480); Immune & Inflammatory Diseases (2100); Hemic and Lymphatic Diseases (1308); Urogenital Diseases (2236)
Further genes annotated only to more specific terms: 7919
Evidence codes: IEA electronic annotation

Associated genes (125):
- hoxa13 (homeobox A13): implicated via orthology, IEA based on HOXA13 (Hsa)
- kcnk2 (potassium channel, two pore domain subfamily K, member 2): marker via orthology, IEA based on Kcnk2 (Rno)
- LOC100485356 (mucin-2): marker via orthology, IEA based on Muc2 (Rno)
- pdpn (podoplanin): marker via orthology, IEA based on Pdpn (Rno)
- fgf2 (fibroblast growth factor 2): marker via orthology, IEA based on Fgf2 (Rno)
- LOC100494927 (serine protease inhibitor Kazal-type 1): marker via orthology, IEA based on Spink1 (Rno)
- LOC100485405 (mucin-2): marker via orthology, IEA based on Muc2 (Rno)
- tfam (transcription factor A, mitochondrial): implicated via orthology, IEA based on Tfam (Rno)
- bdkrb2 (bradykinin receptor B2): implicated via orthology, IEA based on Bdkrb2 (Rno)
- LOC100485347 (trypsin): implicated via orthology, IEA based on Klk1 (Rno)
- acss2 (acyl-CoA synthetase short chain family member 2, gene 1): marker via orthology, IEA based on ACSS2 (Hsa)
- LOC116411693 (tachykinin-like peptide): marker via orthology, IEA based on Tac1 (Rno)
- ntrk2 (neurotrophic receptor tyrosine kinase 2): marker via orthology, IEA based on Ntrk2 (Rno)
- bdnf (brain-derived neurotrophic factor): marker via orthology, IEA based on Bdnf (Rno)
- irf6.2 (interferon regulatory factor 6, gene 2): implicated via orthology, IEA based on IRF6 (Hsa)
- irf6 (interferon regulatory factor 6): implicated via orthology, IEA based on IRF6 (Hsa)
- tacr3 (tachykinin receptor 3): marker via orthology, IEA based on Tacr3 (Rno)
- LOC100489659 (C-reactive protein): marker via orthology, IEA based on Crp (Rno)
- LOC108644479 (C-reactive protein): marker via orthology, IEA based on Crp (Rno)
- LOC100494645 (C-reactive protein): marker via orthology, IEA based on Crp (Rno)
- mki67 (marker of proliferation Ki-67): marker via orthology, IEA based on MKI67 (Hsa)
- tnfaip6 (TNF alpha induced protein 6): implicated via orthology, IEA based on TNFAIP6 (Hsa)
- LOC100494747 (mucin-2): marker via orthology, IEA based on Muc2 (Rno)
- cyp3a5 (cytochrome P450 family 3 subfamily A member 5): marker via orthology, IEA based on Cyp3a23-3a1 (Rno)
- egfr (epidermal growth factor receptor): implicated via orthology, IEA based on Egfr (Rno)
- cyp1a1 (cytochrome P450 family 1 subfamily A member 1): marker via orthology, IEA based on Cyp1a1 (Rno)
- a2mb (alpha-2-macroglobulin B): marker via orthology, IEA based on A2m (Rno)
- serpinf1 (serpin peptidase inhibitor, clade F (alpha-2 antiplasmin, pigment epithelium derived factor), member 1): implicated via orthology, IEA based on SERPINF1 (Hsa)
- LOC100490280 (mucin-2): marker via orthology, IEA based on Muc2 (Rno)
- anxa1 (annexin A1 gene 1): marker via orthology, IEA based on Anxa1 (Rno)
- pdgfb (platelet derived growth factor subunit B): marker via orthology, IEA based on PDGFB (Hsa)
- crp.1 (C-reactive protein, pentraxin-related, gene 1): marker via orthology, IEA based on Crp (Rno)
- agtr2 (angiotensin II receptor type 2): implicated via orthology, IEA based on AGTR2 (Hsa)
- LOC100492329 (mucin-2): marker via orthology, IEA based on Muc2 (Rno)
- LOC100494903 (intercellular adhesion molecule 5): implicated via orthology, IEA based on Icam1 (Rno)
- pla2g4a (phospholipase A2 group IVA): implicated via orthology, IEA based on Pla2g4a (Rno)
- pcsk1 (proprotein convertase subtilisin/kexin type 1): marker via orthology, IEA based on Pcsk1 (Rno)
- ngf (nerve growth factor): marker via orthology, IEA based on Ngf (Rno)
- tnfrsf11a (tumor necrosis factor receptor superfamily member 11a): marker via orthology, IEA based on TNFRSF11A (Hsa)
- pomc (proopiomelanocortin): marker via orthology, IEA based on POMC (Hsa), Pomc (Rno)
- il6 (interleukin 6): implicated via orthology, IEA based on Il6 (Rno)
- muc2 (mucin 2, oligomeric mucus/gel-forming): marker via orthology, IEA based on Muc2 (Rno)
- acsl6 (acyl-CoA synthetase long chain family member 6): marker via orthology, IEA based on Acsl6 (Rno)
- ptger4 (prostaglandin E receptor 4): implicated via orthology, IEA based on Ptger4 (Rno)
- crp.2 (C-reactive protein, pentraxin-related, gene 2): marker via orthology, IEA based on Crp (Rno)
- LOC100487054 (cytochrome P450 3A29): marker via orthology, IEA based on Cyp3a23-3a1 (Rno)
- aif1l (allograft inflammatory factor 1-like): marker via orthology, IEA based on Aif1 (Rno)
- tlr2 (toll like receptor 2): implicated via orthology, IEA based on Tlr2 (Rno) | marker via orthology, IEA based on TLR2 (Hsa)
- LOC108644500 (intercellular adhesion molecule 3): implicated via orthology, IEA based on Icam1 (Rno)
- serpinc1 (serpin peptidase inhibitor, clade C (antithrombin), member 1): implicated via orthology, IEA based on SERPINC1 (Hsa) | marker via orthology, IEA based on Serpinc1 (Rno)
- cxcl2 (C-X-C motif chemokine ligand 2): implicated via orthology, IEA based on Cxcl1 (Rno)
- cyp3a4.2 (cytochrome P450 family 3 subfamily A member 4, gene 2): marker via orthology, IEA based on Cyp3a23-3a1 (Rno)
- tlr1 (toll-like receptor 1): implicated via orthology, IEA based on Tlr6 (Rno)
- sdc1 (syndecan 1): implicated via orthology, IEA based on SDC1 (Hsa), Sdc1 (Rno)
- npy5r (neuropeptide Y receptor Y5): implicated via orthology, IEA based on Npy5r (Rno)
- apcs.3 (amyloid P component, serum gene 1): marker via orthology, IEA based on Crp (Rno)
- cxcl8a.2 (C-X-C motif chemokine ligand 8a gene 2): marker via orthology, IEA based on Cxcl3 (Rno)
- alox5ap (arachidonate 5-lipoxygenase activating protein): implicated via orthology, IEA based on Alox5ap (Rno)
- adora1 (adenosine A1 receptor): implicated via orthology, IEA based on Adora1 (Rno)
- f3 (coagulation factor III (thromboplastin, tissue factor)): marker via orthology, IEA based on F3 (Rno)
- ptgs2 (prostaglandin-endoperoxide synthase 2): implicated via orthology, IEA based on Ptgs2 (Rno)
- vdr (vitamin D receptor): implicated via orthology, IEA based on VDR (Hsa)
- LOC100485197 (mucin-2): marker via orthology, IEA based on Muc2 (Rno)
- ptges (prostaglandin E synthase): marker via orthology, IEA based on Ptges (Rno)
- LOC100487846 (cytochrome P450 3A8): marker via orthology, IEA based on Cyp3a23-3a1 (Rno)
- calcb (calcitonin-related polypeptide beta): marker via orthology, IEA based on Calca (Rno)
- cxcl8b.2 (C-X-C motif chemokine ligand 8b gene 2): marker via orthology, IEA based on Cxcl3 (Rno)
- ccl5 (chemokine (C-C motif) ligand 5): marker via orthology, IEA based on Ccl5 (Rno)
- il10 (interleukin 10): marker via orthology, IEA based on IL10 (Hsa), Il10 (Rno)
- alox5 (arachidonate 5-lipoxygenase): implicated via orthology, IEA based on Alox5 (Rno)
- LOC100498223 (mucin-2): marker via orthology, IEA based on Muc2 (Rno)
- LOC100490829 (C-reactive protein): marker via orthology, IEA based on Crp (Rno)
- tacr1 (tachykinin receptor 1): implicated via orthology, IEA based on Tacr1 (Rno)
- cdk5 (cyclin-dependent kinase 5): implicated via orthology, IEA based on Cdk5 (Rno)
- LOC100487769 (C-reactive protein): marker via orthology, IEA based on Crp (Rno)
- LOC101730495 (C-reactive protein): marker via orthology, IEA based on Crp (Rno)
- LOC100497756 (mucin-2): marker via orthology, IEA based on Muc2 (Rno)
- acsl3 (acyl-CoA synthetase long chain family member 3): marker via orthology, IEA based on Acsl3 (Rno)
- apoa4 (apolipoprotein A4): marker via orthology, IEA based on Apoa4 (Rno)
- mif (macrophage migration inhibitory factor): implicated via orthology, IEA based on Mif (Rno)
- pik3cg (phosphatidylinositol-4,5-bisphosphate 3-kinase catalytic subunit gamma): implicated via orthology, IEA based on Pik3cg (Rno)
- LOC100485927 (toll-like receptor 2 type-2): implicated via orthology, IEA based on Tlr2 (Rno) | marker via orthology, IEA based on TLR2 (Hsa)
- ctla4 (cytotoxic T-lymphocyte associated protein 4): marker via orthology, IEA based on CTLA4 (Hsa)
- apcs.2 (amyloid P component, serum, gene 2): marker via orthology, IEA based on Crp (Rno)
- pparg (peroxisome proliferator activated receptor gamma): implicated via orthology, IEA based on Pparg (Rno)
- ccr2 (chemokine (C-C motif) receptor 2): marker via orthology, IEA based on Ccr5 (Rno)
- cysltr1 (cysteinyl leukotriene receptor 1): implicated via orthology, IEA based on CYSLTR1 (Hsa)
- LOC100498375 (mucin-2): marker via orthology, IEA based on Muc2 (Rno)
- pcsk2 (proprotein convertase subtilisin/kexin type 2): marker via orthology, IEA based on Pcsk2 (Rno)
- LOC100494223 (protein S100-B): marker via orthology, IEA based on S100B (Hsa)
- npff (neuropeptide FF-amide peptide precursor): marker via orthology, IEA based on Npff (Rno)
- trpv1 (transient receptor potential cation channel, subfamily V, member 1): marker via orthology, IEA based on Trpv1 (Rno)
- MGC108147 (MGC108147 protein): marker via orthology, IEA based on Crp (Rno)
- ambp (alpha-1-microglobulin/bikunin precursor): marker via orthology, IEA based on AMBP (Hsa)
- LOC100489750 (C-reactive protein): marker via orthology, IEA based on Crp (Rno)
- XB5889249 (provisional ortholog of toll like receptor 1): implicated via orthology, IEA based on Tlr6 (Rno)
- anxa1.3 (annexin A1 gene 3): marker via orthology, IEA based on Anxa1 (Rno)
- tnf (tumor necrosis factor): marker via orthology, IEA based on Tnf (Rno)
- LOC100494113 (mucin-2): marker via orthology, IEA based on Muc2 (Rno)
- pax6 (paired box 6): implicated via orthology, IEA based on vab-3 (Cel)
- camk2a (calcium/calmodulin dependent protein kinase (CaM kinase) II alpha): marker via orthology, IEA based on Camk2a (Rno)
- cyp3a4 (cytochrome P450 family 3 subfamily A member 4, gene 1): marker via orthology, IEA based on CYP3A4 (Hsa), Cyp3a23-3a1 (Rno)
- akap12 (A-kinase anchoring protein 12): marker via orthology, IEA based on Akap12 (Rno)
- LOC100497748 (thrombomodulin): implicated via orthology, IEA based on THBD (Hsa)
- LOC100494743 (intercellular adhesion molecule 5): implicated via orthology, IEA based on Icam1 (Rno)
- mtor (mechanistic target of rapamycin kinase): implicated via orthology, IEA based on Mtor (Rno)
- cxcr2 (C-X-C motif chemokine receptor 2): implicated via orthology, IEA based on Cxcr2 (Rno)
- XB5810166 (uncharacterized XB5810166): marker via orthology, IEA based on Crp (Rno)
- LOC100489587 (C-reactive protein): marker via orthology, IEA based on Crp (Rno)
- pla2g7 (phospholipase A2 group VII): marker via orthology, IEA based on PLA2G7 (Hsa)
- f11r (F11 receptor): marker via orthology, IEA based on F11r (Rno)
- XB5886928 (uncharacterized XB5886928): marker via orthology, IEA based on Crp (Rno)
- thbd (thrombomodulin): implicated via orthology, IEA based on THBD (Hsa)
- fgg (fibrinogen gamma chain): marker via orthology, IEA based on Fgg (Rno)
- tac1 (tachykinin precursor 1): marker via orthology, IEA based on Tac1 (Rno)
- LOC100487533 (trypsin): implicated via orthology, IEA based on Klk1 (Rno)
- pde5a (phosphodiesterase 5A): implicated via orthology, IEA based on Pde5a (Rno)
- oprm1 (opioid receptor, mu 1): marker via orthology, IEA based on Oprm1 (Rno)
- LOC105946938 (interleukin-1 beta-like): marker via orthology, IEA based on Il1b (Rno)
- acsl4 (acyl-CoA synthetase long-chain family member 4): marker via orthology, IEA based on Acsl4 (Rno)
- wnt4 (Wnt family member 4): implicated via orthology, IEA based on WNT4 (Hsa)
- cebpb (CCAAT enhancer binding protein beta): marker via orthology, IEA based on CEBPB (Hsa)
- tlr6 (toll like receptor 6): implicated via orthology, IEA based on Tlr6 (Rno)
- LOC100485189 (trypsin): implicated via orthology, IEA based on Klk1 (Rno)
- il1b (interleukin 1 beta): marker via orthology, IEA based on Il1b (Rno)
